Disease: Hyperostosis
Species: Homo sapiens
Database: DisGeNET, all sources
UMLS: C0020492
Class: Disease or Syndrome

Score 0.3 or more (1):
PTH

Score 0.1 to 0.3 (11):
GALNT3 LEMD3 GNAQ LRP5 PSMB8 PTEN SLCO2A1 TGFB1 WAS WIPF1 POLR3GL

Score below 0.1, mostly text-mined (38):
SOST, FGFR3, BMPR1A, FGF23, AKT1, ALPL, ANXA5, BGLAP, BMP2, RUNX2, DMP1, EXT1, EXT2, FLNA, GLI3, HLA-B, HTR1B, IGF1, LEP, LRP6, TNFRSF11B, PAPPA, PIK3CA, PIK3CB, PIK3CD,
PIK3CG, RPS19, CCL2, SPP1, TGFB2, TGFBI, TPH1, OPLL, ADAMTS1, DLC1, EBP, SLC39A14, AMER1
